Organism: Homo sapiens
Source: miEAA, NPInter mature

microRNAs (54):
hsa-miR-100-5p hsa-miR-1179 hsa-miR-1202 hsa-miR-129-2-3p hsa-miR-129-5p hsa-miR-140-3p hsa-miR-143-3p hsa-miR-149-3p hsa-miR-15b-5p hsa-miR-185-3p hsa-miR-1972 hsa-miR-204-3p hsa-miR-211-3p hsa-miR-212-5p hsa-miR-214-3p hsa-miR-216a-3p hsa-miR-216b-5p hsa-miR-217-5p hsa-miR-218-1-3p hsa-miR-2276-3p hsa-miR-25-3p hsa-miR-301a-3p hsa-miR-301b-3p hsa-miR-338-3p hsa-miR-362-5p
hsa-miR-367-3p hsa-miR-374c-5p hsa-miR-377-3p hsa-miR-382-5p hsa-miR-4251 hsa-miR-4254 hsa-miR-4306 hsa-miR-4308 hsa-miR-431-3p hsa-miR-4317 hsa-miR-4458 hsa-miR-4500 hsa-miR-4770 hsa-miR-485-3p hsa-miR-486-3p hsa-miR-500b-5p hsa-miR-532-3p hsa-miR-570-3p hsa-miR-6088 hsa-miR-615-3p hsa-miR-652-3p hsa-miR-655-3p hsa-miR-665 hsa-miR-6866-3p hsa-miR-6884-5p
hsa-miR-761 hsa-miR-92a-1-5p hsa-miR-92b-3p hsa-miR-93-3p

microRNA set: LRRC41
